# ribonucleoprotein complex binding

Organism: Caenorhabditis elegans
Source: Gene Ontology annotations
Aspect: molecular function
Evidence codes: IBA biological aspect of ancestor; IDA direct assay; IEA electronic annotation

Binding to a complex of RNA and protein.

Genes annotated directly (4):
- rplp-1 (Large ribosomal subunit protein P1): enables, IBA
- cey-4 (CSD domain-containing protein): enables, IDA PMID:16221731
- pqbp-1.1 (WW domain-containing protein): enables, IBA
- cey-3 (CSD domain-containing protein): enables, IDA PMID:16221731

Genes annotated directly: enables, IEA (4):
- lpd-7 (Pescadillo homolog)
- znf-593 (Zinc finger protein 593 homolog)
- wdr-12 (Ribosome biogenesis protein WDR12 homolog)
- bop-1 (Ribosome biogenesis protein BOP1 homolog)

Further genes annotated to more specific terms (38):
eif-6 eif-3.K eef-2 mals-1 mrrf-1 eif-2alpha eral-1 Y47D3A.21 cpb-3 Y82E9BR.18 znf-598 ZK1236.1 F30F8.9 sec-61.A cpb-2 cpb-1 F38A1.8 rack-1 snr-2 cup-2 dap-1 der-2 mac-1 dnj-11 F54B8.4
let-630 srpa-68 iff-1 srpa-72 ola-1 eif-1 T25G3.3 iff-2 letm-1 znf-622 K10C3.5 Y54E10A.11 abce-1

Identifier: GO:0043021
Synonyms: protein-RNA complex binding; ribonucleoprotein binding; RNP binding
Parent terms: is a protein-containing complex binding
Child terms with annotated genes: signal recognition particle binding (4); ribosome binding (31); snRNP binding (1); preribosome binding (2)
